# palatine gland

Organism: Mus musculus
Source: Alliance of Genome Resources curated wild-type expression
Aspect: anatomical structure

Genes expressed here (2):
- Muc16 (mucin 16): (TS28, immunohistochemistry) PMID:18637025
- Nkx3-1 (NK3 homeobox 1): (TS27, RNA in situ) PMID:10415359

Identifier: EMAPA:35643
Parent terms: is a minor salivary gland; part of oral region
